Organism: Rattus norvegicus
Source: Gene Ontology annotations
Aspect: molecular function
Evidence codes: IBA biological aspect of ancestor; IDA direct assay; IEA electronic annotation; ISO sequence orthology; ISS sequence or structural similarity

Genes annotated directly (2):
- Cyp27a1 (cytochrome P450, family 27, subfamily a, polypeptide 1): enables, ISS
- Cyp7a1 (cytochrome P450 family 7 subfamily A member 1): enables, IDA PMID:1694852; IDA PMID:2335522; IEA; IBA; 1 more

GO term: cholesterol 7-alpha-monooxygenase activity
Catalysis of the reaction: cholesterol + O2 + reduced [NADPH--hemoprotein reductase] = 7alpha-hydroxycholesterol + H+ + H2O + oxidized [NADPH--hemoprotein reductase].
Identifier: GO:0008123
Synonyms: cholesterol 7-alpha-hydroxylase activity
Parent terms: is a steroid 7-alpha-hydroxylase activity; is a oxidoreductase activity, acting on paired donors, with incorporation or reduction of molecular oxygen, reduced flavin or flavoprotein as one donor, and incorporation of one atom of oxygen
